# Klf2 (Kruppel-like transcription factor 2 (lung))

Organism: Mus musculus
Source: RegNetwork

Targets (12):
- Ccn2 (cellular communication network factor 2)
- Rhpn1 (rhophilin, Rho GTPase binding protein 1)
- Thbd (thrombomodulin)
- Pparg (peroxisome proliferator activated receptor gamma)
- Tnf (tumor necrosis factor)
- F2 (coagulation factor II)
- Myc (Myc proto-oncogene, bHLH transcription factor)
- Nos3 (nitric oxide synthase 3, endothelial cell)
- Erg (ETS transcription factor)
- Pdgfb (platelet derived growth factor subunit B)
- Edn1 (endothelin 1)
- S1pr1 (sphingosine-1-phosphate receptor 1)
